GO term: immunoglobulin receptor binding
Species: Xenopus tropicalis
Database: Gene Ontology annotations
Description: Binding to one or more specific sites on an immunoglobulin receptor molecule.
Identifier: GO:0034987
Parent terms: is a signaling receptor binding
Aspect: molecular function
Evidence codes: IBA biological aspect of ancestor

Genes annotated directly (2):
- LOC100135349: enables, IBA
- XB5734592 (uncharacterized XB5734592): enables, IBA
